# dipeptidase activity

Organism: Candida tropicalis MYA-3404
Source: Gene Ontology annotations
Aspect: molecular function
Evidence codes: IEA electronic annotation

Catalysis of the hydrolysis of a dipeptide.

Genes annotated directly (1):
- CTRG_06046 (metallodipeptidase): enables, IEA

Identifier: GO:0016805
Parent terms: is a exopeptidase activity
